Organism: Caenorhabditis elegans
Source: Gene Ontology annotations
Aspect: biological process
Evidence codes: IBA biological aspect of ancestor

Genes annotated directly (2):
- Y54G2A.18 (Endoplasmic reticulum transmembrane protein): involved in, IBA
- R08E3.3 (CCDC22 N-terminal domain-containing protein): involved in, IBA

Further genes annotated to more specific terms (27):
fzr-1 eor-1 cdk-1 cdc-7 acs-19 zyg-11 fzy-1 bed-2 daf-16 gskl-1 cdc-48.1 F46H5.2 pry-1 C28A5.6 K09C6.8 kin-19 C44H4.6 mbk-2 nipi-3 ufd-2 kin-20 let-23 gsk-3 K09C6.7 K09C6.2
mpk-1 hecd-1

GO term: positive regulation of ubiquitin-dependent protein catabolic process
Any process that activates or increases the frequency, rate or extent of ubiquitin-dependent protein catabolic process.
Identifier: GO:2000060
Parent terms: is a positive regulation of protein catabolic process; is a regulation of ubiquitin-dependent protein catabolic process
Regulates: positively regulates ubiquitin-dependent protein catabolic process
Child terms with annotated genes: positive regulation of proteasomal ubiquitin-dependent protein catabolic process (27)
